Organism: Candida albicans SC5314
Source: Gene Ontology annotations
Aspect: molecular function
Evidence codes: IBA biological aspect of ancestor

Genes annotated directly (1):
- CNB1 (calcineurin regulatory subunit B): enables, IBA

Further genes annotated to more specific terms (6):
SAP155, CAALFM_C114190CA, GAC1, SAP190, GAC2, CAALFM_C114350WA

GO term: phosphatase binding
Binding to a phosphatase.
Identifier: GO:0019902
Parent terms: is a enzyme binding
Child terms with annotated genes: protein phosphatase binding (6)
